Set: traf6
Organism: Homo sapiens
Source: Harmonizome dataset GeneRIF Biological Term Annotations
Set type: biological term
Association: gene-biological term associations from literature-supported statements describing functions of genes
Measurement: association by literature curation
TNF receptor-associated factor 6, E3 ubiquitin protein ligase. The protein encoded by this gene is a member of the TNF receptor associated factor (TRAF) protein family. TRAF proteins are associated with, and mediate signal transduction from, members of the TNF receptor superfamily. This protein mediates signaling from members of the TNF receptor superfamily as well as the Toll/IL-1 family. Signals from receptors such as CD40, TNFSF11/RANCE and IL-1 have been shown to be mediated by this protein. This protein also interacts with various protein kinases including IRAK1/IRAK, SRC and PKCzeta, which provides a link between distinct signaling pathways. This protein functions as a signal transducer in the NF-kappaB pathway that activates IkappaB kinase (IKK) in response to proinflammatory cytokines. The interaction of this protein with UBE2N/UBC13, and UBE2V1/UEV1A, which are ubiquitin conjugating enzymes catalyzing the formation of polyubiquitin chains, has been found to be required for IKK activation by this protein. This protein also interacts with the transforming growth factor (TGF) beta receptor complex and is required for Smad-independent activation of the JNK and p38 kinases. This protein has an amino terminal RING domain which is followed by four zinc-finger motifs, a central coiled-coil region and a highly conserved carboxyl terminal domain, known as the TRAF-C domain. Two alternatively spliced transcript variants, encoding an identical protein, have been reported. [provided by RefSeq, Feb 2012] (NCBI Entrez Gene Database, 7189)

Genes (112):
ADAMTS4, AKT1, AMBRA1, ATF1, BCAR1, BIRC2, BIRC3, CARD11, CASP8, CD274, CD40, CYB5A, CYBB, DCBLD2, EDARADD, EGFR, ESR1, FBXO31, HDAC1, HIF1A, HTT, IFNB1, IFNG, IFNGR1, IKBKB,
IKBKG, IL15, IL17A, IL17F, IL17RA, IL1B, IL1R1, IRAK1, IRAK2, IRAK4, IRF7, IRF8, JAK1, KIF23, LAT, LGMN, MALT1, MAP3K1, MAP3K7, MAPK1, MAPK8, MARCHF5, MAVS, MIR125A, MIR146A,
MMP13, MTOR, MUC5AC, MYB, MYD88, NFKB1, NFKBIZ, NGF, NLRC3, NR2C2, NUMB, NUMBL, OTUD7B, PARK7, PELI2, PINK1, PRKCQ, PSEN1, RAC1, RANBP9, RELA, RUSC1, SARM1, SDCBP, SKP2,
SNCA, SOCS3, SQSTM1, SRC, STAT3, STUB1, SUMO1, SYK, TAB3, TANK, TFG, TGFBR1, TICAM1, TIFA, TIRAP, TLR2, TLR3, TLR4, TLR9, TNFAIP3, TNFRSF13C, TNFRSF4, TNFSF10, TNFSF11, TRAF2,
TRAF3, TRAF3IP2, TRAF4, TRAF5, TRAF6, TXN, UBE2N, UBE2O, USP2, USP4, USP48, ZNF675
